GCH1 (Homo sapiens): relations recorded in MSigDB transcription factor motif sets

GCH1 has its expression controlled by E2F1; FOXO4; HNF4A; HSF1; LEF1; PAX4; PPARA; TCF3.